Organism: Homo sapiens
Source: Rat Genome Database disease ontology annotations
Evidence codes: IAGP association of genotype and phenotype

Genes annotated directly (1):
- FICD (FIC domain protein adenylyltransferase): IAGP from ClinVar; IAGP from OMIM; IAGP from ClinVar PMID:25741868

Disease: hereditary spastic paraplegia 92
A hereditary spastic paraplegia that has material basis in homozygous or compound heterozygous mutation in the FICD gene on chromosome 12q23.
Identifier: DOID:0070644
Synonyms: autosomal recessive spastic paraplegia 92; SPG92
Parent terms: is a autosomal recessive disease; is a hereditary spastic paraplegia
